protein N-linked glycosylation
Danio rerio, FishEnrichr library Phenotype GeneRIF Predicted zscore

Set type: genes predicted for the term from their co-expression with genes already linked to it

Genes (70):
- agr2 (anterior gradient 2)
- caspa (caspase a)
- cldnb (claudin b)
- cnn2 (calponin 2)
- cnr2 (cannabinoid receptor 2)
- csf3a (colony stimulating factor 3 (granulocyte) a)
- ctsk (cathepsin K)
- cxcl11.1 (C-X-C motif chemokine ligand 11, tandem duplicate 1)
- cxcl12a (C-X-C motif chemokine ligand 12a)
- cxcl8a (C-X-C motif chemokine ligand 8a)
- cxcl8b.1 (C-X-C motif chemokine ligand 8b, tandem duplicate 1)
- elocb (elongin C paralog b)
- enpp1 (ectonucleotide pyrophosphatase/phosphodiesterase 1)
- entpd1 (ectonucleoside triphosphate diphosphohydrolase 1)
- evx1 (even-skipped homeobox 1)
- fn1a (fibronectin 1a)
- foxi3a (forkhead box I3a)
- gadd45aa (growth arrest and DNA damage inducible alpha a)
- gpr132b (G protein-coupled receptor 132b)
- gpr84 (G protein-coupled receptor 84)
- grna (granulin a)
- havcr1 (hepatitis A virus cellular receptor 1)
- id3 (inhibitor of DNA binding 3)
- ifng1r (interferon gamma related)
- ihhb (Indian hedgehog signaling molecule b)
- il1b (interleukin 1, beta)
- il6 (interleukin 6 (interferon, beta 2))
- irf7 (interferon regulatory factor 7)
- irf8 (interferon regulatory factor 8)
- lgals2a (galectin 2a)
- lyn (LYN proto-oncogene, Src family tyrosine kinase)
- mafba (MAF bZIP transcription factor Ba)
- mfng (MFNG O-fucosylpeptide 3-beta-N-acetylglucosaminyltransferase)
- mgp (matrix Gla protein)
- mmp14b (matrix metallopeptidase 14b (membrane-inserted))
- mpeg1.1 (macrophage expressed 1, tandem duplicate 1)
- mtmr8 (myotubularin related protein 8)
- myod1 (myogenic differentiation 1)
- nocta (nocturnin a)
- nox1 (NADPH oxidase 1)
- optn (optineurin)
- p2rx3a (purinergic receptor P2X, ligand-gated ion channel, 3a)
- pitpnaa (phosphatidylinositol transfer protein, alpha a)
- pmaip1 (phorbol-12-myristate-13-acetate-induced protein 1)
- ponzr1 (plac8 onzin related protein 1)
- psmd10 (proteasome 26S subunit, non-ATPase 10)
- rab1ab (RAB1A, member RAS oncogene family b)
- rac2 (Rac family small GTPase 2)
- rap1b (RAP1B, member of RAS oncogene family)
- rasgrp4 (RAS guanyl releasing protein 4)
- rbp7a (retinol binding protein 7a, cellular)
- rgs2 (regulator of G protein signaling 2)
- rpl22 (ribosomal protein L22)
- rpl36 (ribosomal protein L36)
- shha (sonic hedgehog signaling molecule a)
- shhb (sonic hedgehog signaling molecule b)
- slc3a2a (solute carrier family 3 member 2a)
- slc7a7 (solute carrier family 7 member 7)
- smad1 (SMAD family member 1)
- snx5 (sorting nexin 5)
- spi1b (Spi-1 proto-oncogene b)
- srgap2 (SLIT-ROBO Rho GTPase activating protein 2)
- tfec (transcription factor EC)
- tlr1 (toll-like receptor 1)
- tmsb4x (thymosin beta 4 X-linked)
- tnfa (tumor necrosis factor a (TNF superfamily, member 2))
- tnfb (tumor necrosis factor b (TNF superfamily, member 2))
- tnfrsf1a (tumor necrosis factor receptor superfamily, member 1a)
- trpv1 (transient receptor potential cation channel, subfamily V, member 1)
- tspan36 (tetraspanin 36)
